Gene set: HEMATOPOIETIC SYSTEM DISEASE
Species: Homo sapiens
Database: Enrichr library Jensen DISEASES Experimental 2025
Set type: genes associated with a disease
Resource: http://diseases.jensenlab.org/

Genes (526):
LEMD2, GLG1, CTNNB1, MBD3, CAMK2D, TMEM265, DEDD2, GBX1, SCAF1, ABHD16B, TANC2, RRAS, GRAMD1A, OTOG, SP110, CALM3, CHAT, KRTAP1-3, TOM1, RNF40, MCM5, ATG5, IRF3, MEGF11, KDSR,
DCUN1D3, FKRP, POU5F1, ERI2, PRRG2, CCDC33, SCN1B, ERBB2, OR9Q2, ACTRT3, HMGXB4, GRB7, DLK1, HLA-DRB1, FGFR1OP2, ADM5, POU2F2, KRTAP2-3, INTS13, DTNB, C1S, MICB, BAK1, PAFAH1B3, BCL2L11,
APOBEC3G, PMAIP1, HDLBP, CCNI2, C6orf15, MAPK8IP2, PTGIR, LEUTX, TTLL5, ERG28, IRF2, UPF3A, NSMCE4A, SUCLA2, FCGRT, CCDC171, PRR12, RREB1, LTA, ZNF491, ZNF441, IL13, HMOX1, TPD52L2, KRT12,
GDPD3, ZNF629, ATP13A5, ASCL2, GOLGA6A, TEX9, KLF10, TMPRSS5, CLEC16A, NISCH, RBM17, SPDEF, TNFSF13B, NME4, NPIPB13, OPN1SW, CIC, RFWD3, SLX1A, GRAMD1B, CHKB, EIF2AK4, ZSWIM4, MCCD1, CXCR5,
RPS19BP1, ACTA2, PTRH2, ZNF689, PANK4, CLPTM1L, OAS1, PIAS4, NOTCH4, CETP, DNAH11, CPT1C, PRDM1, SLC43A3, KLRB1, DRD2, PSMB8, OR10Q1, ZNF280D, CASP10, ONECUT3, SHANK2, KRTAP1-4, VMP1, PGRMC1,
KRTAP1-5, BMF, TAP2, CFAP53, ULK4, SERPINF2, PGAP6, MCPH1, EXOC6, CD40, HLA-DQA2, BUB1, RNFT2, HLA-DQA1, GPSM3, MAGEC3, AHI1, BANK1, MNS1, UPK2, FLI1, C1R, RPH3A, FARP2, PODNL1,
TERT, SP4, TNF, UQCR11, NIPBL, TUBD1, PRG2, TESC, KRTAP3-2, TACC2, SLC43A1, MBD1, KRTAP3-3, NT5DC2, LIG4, GPR37, PGAP3, AP1M1, PHF7, ITPR3, KCNH6, FTO, TYMP, BCL6, STAB1,
RNFT1, MMEL1, ALDOA, RGS1, NOSIP, TIMM10, RGS13, ZBTB7A, SEPTIN2, RTN4RL2, DDX39B, UBE2L6, NLRC5, KCNC1, RPGRIP1L, LPP, HERPUD1, RAB11A, GSK3A, OR5B17, SERPINB9, MAGEC2, MYOD1, PHKG2, MLKL,
BOLA2B, REL, SERGEF, THUMPD1, APOBEC3F, PDGFB, HLA-DPB1, PTPRK, DDX6, CPT1B, XRCC5, C11orf21, GNG8, PRR14, SLC2A4RG, PLAAT1, P2RX3, MIOX, IGSF11, TMEM145, BTNL2, MIEN1, SMTNL1, CHPF2, ZGPAT,
SRCAP, CXXC1, KRTAP2-2, TLCD2, CDC16, DCLK1, SSBP3, NUB1, KLF2, PPP6R2, RAD50, IPCEF1, SERPINB6, MREG, RILP, PREX1, RCN3, TTC34, CALU, TEX55, CDCA7L, SEPTIN8, EPS15L1, DAPK3, CCDC136,
TAP1, ZNF440, BCL9L, UQCC2, DCAF7, TAF3, ACE, OR1S1, ODF1, PSMC4, SLC18A3, MTAP, KRTAP1-1, STRN4, OR10W1, KIF3A, PEX5, FAS, ESYT3, SMARCD3, TCF19, PFKFB3, FLACC1, GLRX, KIF11,
ZBTB46, MUC22, KIF16B, PECR, PBX2, APOBEC3D, PAPOLG, EXOC2, MRAS, IRF8, CBX7, RHOU, C10orf53, FAM187B, CEP70, MEX3D, FXYD5, IL15RA, EMC8, TM7SF3, ELL2, IP6K3, RPS11, MAGEC1, LGI4,
SH3BP2, NCAPH2, THEMIS, AOPEP, ATP6V1F, CPLANE1, TNFRSF13B, TMEM59, KCP, POT1, IKZF3, FLVCR2, NANOS3, MYB, ID3, HLA-C, ABCC1, CDKN2B, GATA3, MED4, PRKD2, ZNF526, RTEL1, BATF, HRK,
OR1S2, CORO1A, CEP120, CD81, ATP13A4, TSBP1, HLA-DQB2, MMP9, SBF1, SLC6A18, MRPL28, OAS2, DNMT3A, COL11A2, MAP2K2, EEF2, STRA6, RIPK1, GLRX5, IRF4, B4GALT4, PRR19, CDCP2, SMYD4, WAC,
FAM193A, BTG4, KRT20, ACSM3, CLSTN3, PACSIN1, ANGPT2, SP140L, CHAMP1, CLTC, NDUFB3, SKA1, ADD1, COX4I1, E2F2, WDR81, SERPINF1, PSORS1C2, HBS1L, CFLAR, MED21, C1RL, CYB561, IL4, KALRN,
LRRC34, BCL2, SP3, SLC1A5, CDKN2A, RAB11FIP3, UPK1B, FBL, TNIP2, PRG3, CFAP97D2, ERCC6, ILRUN, KRTAP2-1, LEF1, HES5, FA2H, SYCE3, LRRC31, HLA-DRA, FBXW8, PUS10, CCDC71L, FXYD7, NCOA5,
DMRTA1, PRKD3, CACNA1I, SYNE3, DYRK1B, CYB5R5, ARHGEF28, NUDT15, FXYD3, TCEANC2, PRXL2B, RHOBTB3, OPRM1, NCOA1, HLA-DPA1, PRMT1, TCF3, SLC39A7, FXYD1, KRTAP3-1, SULT1A3, SRP14, OAS3, STAMBPL1, C12orf71,
TRAK1, KIAA1210, ACOXL, FBRS, SLC6A19, PRPF8, HLA-DOA, NQO2, REXO5, AUTS2, ARSJ, RPA1, SEMA3G, LIME1, CCDC169, KLHDC7B, CC2D1A, ORC2, PPP4C, JDP2, BTBD16, DRC11L, ARFGEF2, RPS6KB1, CREB3L3,
HLA-B, SOHLH2, ARFRP1, ISLR, ARSA, TNNC1, ISLR2, ACSM1, PHLPP1, RFX1, DUSP22, HLA-DOB, SLC12A5, GALNT17, HLA-DRB5, JARID2, ADM2, PSMB9, SSR1, HPN, RBP5, CCHCR1, KRT23, ATP6V1G2, TNFRSF14,
QPCT, TCAP, AXIN1, DECR2, ABHD13, CLEC2D, TMEM169, DCAF15, LRRIQ4, PBRM1, ZW10, ITSN2, BUB1B, FLNC, MRPL37, RGS21, ZNF823, DACT3, YPEL3, PNMT, RPL11, APOBEC3H, KRT40, TNFRSF6B, TBX6,
LMF2, CASP8, MYH11, KRT39, BCL2L12, ERF, PDGFD, HADH, HHEX, POU2AF1, MYNN, EOMES, MGAT5, CPNE2, SP140, IL2RA, PSORS1C1, MAPK3, NFKBIL1, MLN, ETS1, ASB10, TSPAN32, MPRIP, RXRB,
ENTHD1
